Relations of Homo sapiens HOXC6 in curated interaction databases, through Pathway Commons

HOXC6 interacts with APC (IntAct/BioGRID) [PMID 25640309]; APP (BioGRID) [PMID 21832049]; BCAR3 (IntAct/BioGRID) [PMID 25640309]; CHEK2 (IntAct/BioGRID) [PMID 25640309]; FGFR2 (IntAct/BioGRID) [PMID 25640309]; HMGB1 (BioGRID) [PMID 8890171]; HNRNPH1 (BioGRID) [PMID 26760575]; IGF1R (IntAct/BioGRID) [PMID 25640309]; MYCN (BioGRID) [PMID 35013218]; PTPRJ (IntAct/BioGRID) [PMID 25640309]; RNH1 (BioGRID) [PMID 33961781]; S100P (BioGRID) [PMID 33961781]; TGFB1 (IntAct/BioGRID) [PMID 25640309]; TNIP2 (BioGRID) [PMID 27609421].